Organism: Homo sapiens
Source: Gene Ontology annotations
Aspect: cellular component
Evidence codes: IDA direct assay

Genes annotated directly (1):
- HPS4 (HPS4 biogenesis of lysosomal organelles complex 3 subunit 2): located in, IDA PMID:12756248

Further genes annotated to more specific terms (20):
APOH FAM3C SERPINA4 CTSW RARRES2 ITIH3 LGALS3BP ITPR1 TIMP3 LAMP2 ECM1 RAB27B CDC37L1 CLEC3B SELENOP SELP ITIH4 ABCC4 CD63 SPP2

GO term: platelet dense granule
Electron-dense granule occurring in blood platelets that stores and secretes adenosine nucleotides and serotonin. They contain a highly condensed core consisting of serotonin, histamine, calcium, magnesium, ATP, ADP, pyrophosphate and membrane lysosomal proteins.
Identifier: GO:0042827
Synonyms: bull's eye body; platelet dense body
Parent terms: is a secretory granule
Child terms with annotated genes: platelet dense granule membrane (6); platelet dense granule lumen (14)
